WDR12
Homo sapiens, miEAA, NPInter mature

microRNAs (24):
- hsa-miR-199a-5p
- hsa-miR-151a-3p
- hsa-miR-543
- hsa-miR-323a-3p
- hsa-miR-129-2-3p
- hsa-miR-186-3p
- hsa-miR-27b-3p
- hsa-miR-33a-3p
- hsa-miR-5195-3p
- hsa-miR-199b-5p
- hsa-miR-376a-3p
- hsa-miR-193b-3p
- hsa-miR-146a-3p
- hsa-miR-33b-3p
- hsa-miR-146b-5p
- hsa-miR-31-3p
- hsa-miR-708-3p
- hsa-miR-376b-3p
- hsa-miR-339-5p
- hsa-miR-3681-3p
- hsa-miR-145-3p
- hsa-miR-3184-3p
- hsa-miR-216a-3p
- hsa-miR-129-5p
